Organism: Danio rerio
Source: FishEnrichr library Anatomy GeneRIF
Set type: genes linked to the term through PubMed papers that mention both

Genes (20):
adcyap1a, adcyap1b, cyp26b1, foxo3a, gbx1, gbx2, gli2b, gnrh2, gnrh3, lgr4, lgr6, notch1a, nr2e1, nr2e3, ptpro, sfrp1a, shha, tshz1, wnt3, wnt8a

Gene set: forebrain midbrain boundary
